# transmembrane receptor protein tyrosine kinase activity

Organism: Bos taurus
Source: Gene Ontology annotations
Aspect: molecular function
Evidence codes: IBA biological aspect of ancestor; IEA electronic annotation; ISS sequence or structural similarity

Combining with a signal and transmitting the signal from one side of the membrane to the other to initiate a change in cell activity by catalysis of the reaction: ATP + a protein-L-tyrosine = ADP + a protein-L-tyrosine phosphate.

Genes annotated directly (2):
- KIT (KIT proto-oncogene, receptor tyrosine kinase): enables, IEA; ISS; IBA
- TEK (TEK receptor tyrosine kinase): enables, IEA; ISS; IBA

Genes annotated directly: enables, IEA; IBA (14):
TIE1, TYRO3, EGFR, EPHA2, FLT3, ROR2, MERTK, RET, ALK, MST1R, EPHA8, EPHA1, ROS1, MUSK

Genes annotated directly: enables, IEA (32):
- AXL (AXL receptor tyrosine kinase)
- CSF1R (colony stimulating factor 1 receptor)
- DDR1 (discoidin domain receptor tyrosine kinase 1)
- DDR2 (discoidin domain receptor tyrosine kinase 2)
- EPHA3 (EPH receptor A3)
- EPHA4 (EPH receptor A4)
- EPHA5 (EPH receptor A5)
- EPHA6 (EPH receptor A6)
- EPHA7 (EPH receptor A7)
- EPHB1 (EPH receptor B1)
- EPHB2 (EPH receptor B2)
- EPHB3 (EPH receptor B3)
- EPHB4 (EPH receptor B4)
- ERBB2 (erb-b2 receptor tyrosine kinase 2)
- ERBB3 (erb-b2 receptor tyrosine kinase 3)
- ERBB4 (erb-b2 receptor tyrosine kinase 4)
- FGFR1 (fibroblast growth factor receptor 1)
- FGFR2 (fibroblast growth factor receptor 2)
- FGFR3 (fibroblast growth factor receptor 3)
- FGFR4 (fibroblast growth factor receptor 4)
- FLT1 (fms related receptor tyrosine kinase 1)
- FLT4 (fms related receptor tyrosine kinase 4)
- IGF1R (insulin like growth factor 1 receptor)
- INSR (insulin receptor)
- INSRR (insulin receptor related receptor)
- KDR (kinase insert domain receptor)
- MET (MET proto-oncogene, receptor tyrosine kinase)
- NTRK1 (neurotrophic receptor tyrosine kinase 1)
- NTRK2 (neurotrophic receptor tyrosine kinase 2)
- NTRK3 (neurotrophic receptor tyrosine kinase 3)
- PDGFRA (platelet derived growth factor receptor alpha)
- PDGFRB (platelet derived growth factor receptor beta)

Further genes annotated to more specific terms (8):
EFEMP1, EPHA10, EPHB6, FGFRL1, HMCN1, NRP1, NRP2, PDGFRL

Identifier: GO:0004714
Parent terms: is a protein tyrosine kinase activity; is a transmembrane receptor protein kinase activity
Child terms with annotated genes: ephrin receptor activity (14); epidermal growth factor receptor activity (2); fibroblast growth factor receptor activity (6); hepatocyte growth factor receptor activity (1); insulin receptor activity (3); insulin-like growth factor receptor activity (1); macrophage colony-stimulating factor receptor activity (1); platelet-derived growth factor receptor activity (3); vascular endothelial growth factor receptor activity (5); placental growth factor receptor activity (1); protein tyrosine kinase collagen receptor activity (2); brain-derived neurotrophic factor receptor activity (1)
